Set: alopecia universalis
Species: Homo sapiens
Database: Harmonizome dataset DISEASES Experimental Gene-Disease Association Evidence Scores
Set type: disease
Association: gene-disease associations by integrating evidence from experimental studies
Measurement: genetic association by data aggregation from genome-wide association and other genetic association studies

Genes (8):
- AR (androgen receptor)
- PAX1 (paired box 1)
- HDAC9 (histone deacetylase 9)
- TARDBP (TAR DNA binding protein)
- SPPL2C (signal peptide peptidase like 2C)
- SETBP1 (SET binding protein 1)
- SPTLC1 (serine palmitoyltransferase long chain base subunit 1)
- ZNF407 (zinc finger protein 407)
